# negative regulation of intrinsic apoptotic signaling pathway in response to osmotic stress

Organism: Rattus norvegicus
Source: Gene Ontology annotations
Aspect: biological process
Evidence codes: IEA electronic annotation; ISO sequence orthology

Any process that stops, prevents or reduces the frequency, rate or extent of intrinsic apoptotic signaling pathway in response to osmotic stress.

Genes annotated directly (2):
- Bdkrb2 (bradykinin receptor B2): acts upstream of or within, ISO
- Epo (erythropoietin): involved in, IEA; ISO

Genes annotated directly: involved in, ISO (4):
- Ptgs2 (prostaglandin-endoperoxide synthase 2)
- Arhgef2 (Rho/Rac guanine nucleotide exchange factor 2)
- Ptger2 (prostaglandin E receptor 2)
- Ybx3 (Y box binding protein 3)

Identifier: GO:1902219
Synonyms: down regulation of intrinsic apoptotic signaling pathway in response to osmotic stress; down-regulation of intrinsic apoptotic signaling pathway in response to osmotic stress; downregulation of intrinsic apoptotic signaling pathway in response to osmotic stress
Parent terms: is a regulation of intrinsic apoptotic signaling pathway in response to osmotic stress; is a negative regulation of intrinsic apoptotic signaling pathway
Regulates: negatively regulates intrinsic apoptotic signaling pathway in response to osmotic stress
Child terms with annotated genes: negative regulation of intrinsic apoptotic signaling pathway in response to osmotic stress by p53 class mediator (1)
